transposable element transposition: increased rate
Saccharomyces cerevisiae S288C, Saccharomyces Genome Database phenotype annotations

Integration of a transposable element  into new positions in the genome.

Genes whose perturbation gives this phenotype (1):
- RTT106 (Rtt106p): null, classical genetics PMID:11779788
